Organism: Homo sapiens
Source: Gene Ontology annotations
Aspect: molecular function
Evidence codes: IEA electronic annotation; IPI physical interaction

Genes annotated directly (10):
- ADRA2A (adrenoceptor alpha 2A): enables, IPI with UCHL1 PMID:19477270
- ARF6 (ARF GTPase 6): enables, IPI with USP6 PMID:15509780
- CDC42 (cell division cycle 42): enables, IPI with USP6 PMID:12612085
- HAUS7 (HAUS augmin like complex subunit 7): enables, IPI with UCHL5 PMID:11163772
- RAC1 (Rac family small GTPase 1): enables, IPI with USP6 PMID:12612085
- TRAF1 (TNF receptor associated factor 1): enables, IPI with USP7 PMID:11279055; IEA
- TRAF2 (TNF receptor associated factor 2): enables, IPI with USP7 PMID:11279055
- TRAF3 (TNF receptor associated factor 3): enables, IPI with USP7 PMID:11279055; IEA
- TRAF4 (TNF receptor associated factor 4): enables, IPI with USP7 PMID:11279055
- TRAF5 (TNF receptor associated factor 5): enables, IPI with USP7 PMID:11279055; IEA

GO term: thioesterase binding
Binding to a thioesterase.
Identifier: GO:0031996
Synonyms: thiolesterase binding
Parent terms: is a enzyme binding
